Structure: P7.pppa
Species: Caenorhabditis elegans
Database: Alliance of Genome Resources curated wild-type expression
Description: Anterior daughter cell of P7.ppp, fuses into hermaphrodite vulA syncytium.
Identifier: WBbt:0004433
Parent terms: is a vulval syncytia precursor

Genes expressed here (2):
- mab-5 (Homeobox protein mab-5): (Nematoda Life Stage, immunohistochemistry) PMID:8103754
- nhr-57 (Nuclear hormone receptor family member nhr-57): (Nematoda Life Stage, in situ reporter) PMID:31126994
